Organism: Caenorhabditis elegans
Source: Gene Ontology annotations
Aspect: molecular function
Evidence codes: IBA biological aspect of ancestor

Genes annotated directly (1):
- kin-2: enables, IBA

GO term: protein kinase A catalytic subunit binding
Binding to one or both of the catalytic subunits of protein kinase A.
Identifier: GO:0034236
Synonyms: PKA catalytic subunit binding
Parent terms: is a protein kinase binding; is a protein kinase A binding
